isolated sulfite oxidase deficiency
Rattus norvegicus, Rat Genome Database disease ontology annotations

An inherited metabolic disorder characterized by increased sulfite in the urine with markedly decreased inorganic sulfate excretion and resulting in variable phenotypes ranging from severe early onset disease to late-onset, milder disease that has material basis in homozygous or compound heterozygous mutation in SUOX on 12q13.2.

Identifier: DOID:0111270
Synonyms: sulfite oxidase deficiency; sulfocysteinuria; SUOX-RELATED DISORDER
Parent terms: is a autosomal recessive disease; is a amino acid metabolic disorder
Evidence codes: ISO sequence orthology

Genes annotated directly (2):
- Mocs2 (molybdenum cofactor synthesis 2): ISO from ClinVar PMID:10053004
- Suox (sulfite oxidase): ISO from CTD; ISO from OMIM; ISO from ClinVar PMID:10519592
